Organism: Bos taurus
Source: Gene Ontology annotations
Aspect: biological process
Evidence codes: IEA electronic annotation

Genes annotated directly (1):
- APOE (apolipoprotein E): involved in, IEA

GO term: positive regulation of low-density lipoprotein particle receptor catabolic process
Any process that activates or increases the frequency, rate or extent of the chemical reactions and pathways resulting in the breakdown of low-density lipoprotein particle receptors.
Identifier: GO:0032805
Synonyms: positive regulation of low-density lipoprotein receptor breakdown; positive regulation of low-density lipoprotein receptor catabolic process; positive regulation of low-density lipoprotein receptor catabolism; positive regulation of low-density lipoprotein receptor degradation; up regulation of low-density lipoprotein receptor catabolic process; up-regulation of low-density lipoprotein receptor catabolic process
Parent terms: is a regulation of low-density lipoprotein particle receptor catabolic process; is a positive regulation of protein catabolic process; is a positive regulation of receptor catabolic process
Regulates: positively regulates low-density lipoprotein particle receptor catabolic process
